GO term: 2-acylglycerol O-acyltransferase activity
Species: Mus musculus
Database: Gene Ontology annotations
Description: Catalysis of the reaction: acyl-CoA + 2-acylglycerol = CoA + diacylglycerol.
Identifier: GO:0003846
Parent terms: is a acylglycerol O-acyltransferase activity
Aspect: molecular function
Evidence codes: EXP inferred from experiment; IBA biological aspect of ancestor; IDA direct assay; IEA electronic annotation; ISO sequence orthology

Genes annotated directly (7):
- Awat2 (acyl-CoA wax alcohol acyltransferase 2): enables, IEA
- Dgat1 (diacylglycerol O-acyltransferase 1): enables, IDA PMID:12077311; IEA
- Dgat2 (diacylglycerol O-acyltransferase 2): enables, IDA PMID:12077311; IEA
- Lpgat1 (lysophosphatidylglycerol acyltransferase 1): enables, IDA PMID:20018982; IEA
- Mogat1 (monoacylglycerol O-acyltransferase 1): enables, IDA PMID:12077311; IEA
- Mogat2 (monoacylglycerol O-acyltransferase 2): enables, IDA PMID:12576479; IDA (has input 2-monoglyceride) PMID:12576479; IDA PMID:14966132; IEA; 3 more
- Tmem68 (transmembrane protein 68): enables, EXP PMID:36768334; IEA
